# TG(20:3(5Z,8Z,11Z)/22:4(7Z,10Z,13Z,16Z)/22:4(7Z,10Z,13Z,16Z))

Organism: Homo sapiens
Source: Harmonizome dataset HMDB Metabolites of Enzymes
Set type: metabolite
Association: protein-metabolite associations by manual literature curation
Measurement: association by literature curation

Genes (34):
PNLIPRP1, APOA1, DGAT1, PNLIPRP2, DGAT2, APOA5, PNPLA3, CPT1A, MOGAT2, P4HB, APOA4, APOB, APOE, MTTP, CEL, CD36, CES1, LIPG, MOGAT3, APOC3, LIPC, LIPE, CETP, PLB1, CPT2,
LIPF, MOGAT1, SLC27A1, LPL, LIPA, CPT1B, PNPLA4, MGLL, PNLIP

Link: http://www.hmdb.ca/metabolites/HMDB51256
